GOBP_PYRIMIDINE_DEOXYRIBONUCLEOTIDE_BIOSYNTHETIC_PROCESS
Homo sapiens, MSigDB 2026.2.Hs, GO biological process

pyrimidine deoxyribonucleotide biosynthetic process

Exact source: GO:0009221

Members (12):
- CDADC1 (cytidine and dCMP deaminase domain containing 1)
- CMPK2 (cytidine/uridine monophosphate kinase 2)
- DCTD (dCMP deaminase)
- DTYMK (deoxythymidylate kinase)
- DUT (deoxyuridine triphosphatase)
- LINC03106 (long independently transcribed non-coding RNA 3106)
- NME3 (NME/NM23 nucleoside diphosphate kinase 3)
- RRM1 (ribonucleotide reductase catalytic subunit M1)
- RRM2 (ribonucleotide reductase regulatory subunit M2)
- SHMT1 (serine hydroxymethyltransferase 1)
- TK1 (thymidine kinase 1)
- TYMS (thymidylate synthetase)
